RFX2
Homo sapiens, Harmonizome dataset JASPAR Predicted Human Transcription Factor Targets 2025

regulatory factor X, 2 (influences HLA class II expression). This gene is a member of the regulatory factor X gene family, which encodes transcription factors that contain a highly-conserved winged helix DNA binding domain. The protein encoded by this gene is structurally related to regulatory factors X1, X3, X4, and X5. It is a transcriptional activator that can bind DNA as a monomer or as a heterodimer with other RFX family members. This protein can bind to cis elements in the promoter of the IL-5 receptor alpha gene. Two transcript variants encoding different isoforms have been described for this gene, and both variants utilize alternative polyadenylation sites. [provided by RefSeq, Jul 2008] (NCBI Entrez Gene Database, 5990)

Link: https://ncbi.nlm.nih.gov/gene/5990
Set type: transcription factor
Association: target gene-transcription factor associations predicted using known transcription factor binding site motifs
Measurement: association by computational motif search

Genes (2500):
H4C15, H3C7, ENOSF1, KRTAP6-1, KRTAP6-2, OPN1MW3, H2AL3, KRTAP6-3, SLC39A13-AS1, CAMK2A, TSPY10, ATP13A1, IL1RN, BUB1B-PAK6, ZNF678, MAPRE3, PMEL, JAM3, SSRP1, ADPGK, HABP2, SCGB1C2, CYP3A7-CYP3A51P, CTAGE8, PACRGL,
CNPY1, CDK8, LRRFIP2, TRIM6-TRIM34, NSG2, SLC38A9, KRTAP20-1, OR4M2B, RBM14-RBM4, MZF1, CROCC2, MMAB, PPAN-P2RY11, METAP1, SFXN1, PBX3, ZNF764, CFAP47, MYO1E, STATH, ING1, HSPB7, ABHD2, SCAP, OR7D4,
CDADC1, ADISSP, TFF1, ARIH1, CFAP73, SMIM39, HNF1A, FAM234A, ZNF736, CHURC1-FNTB, KRT33B, PRR9, SASH3, ANKIB1, SAPCD1, SCML4, CAND1, CCNB1, SELENOM, OR6C2, PLPPR4, GLI3, ESCO2, HNRNPA0, FFAR3,
ZMYND11, DIO2, SRSF9, GAPVD1, ZAN, YIPF6, SUGT1, TANK, HSFX2, GPR42, AREG, SLTM, MRPL42, RGSL1, LGALS3, KRTAP21-1, TMEM161B, STRN4, ASB5, KCNA10, MMP21, MTMR9, DEFB107B, SLC15A2, SH2D2A,
PRSS58, CCZ1B, GABRA2, SNRPD2, LRBA, DNAJB8, FADS6, ORAI3, SPATA17, ZNF287, MVK, B3GALT5, C5AR1, LRRC74B, RAB36, ELP3, CDK2AP2, MYT1, TREML2, HOATZ, RIIAD1, ATAT1, IFT70A, SLC2A12, CCDC34,
CCDC30, TRIM2, PDE4A, DHRS4, RSPH1, CFAP119, P4HA1, PDZD2, BMF, RBP1, RESP18, TOR3A, SLC25A28, ETDC, TIMP4, REXO2, RAPGEFL1, TTLL13, ARHGEF40, LINC02560, SPINDOC, MC3R, APOBEC3D, NT5C1B-RDH14, SOX30,
KBTBD4, KRT17, ECSCR, CDK5RAP2, ZNF577, QSOX1, NIM1K, PON1, GCSAML, EPN1, CARD6, CDK7, ECM2, SMIM36, GATM, AFG2B, TMEM67, ASXL2, USP48, CFAP141, C1QTNF9B, FHIP1A, CNOT6, PCNX4, MMP1,
NUDT19, EIF5A2, CPA4, CHRNB4, SH3D19, KRTAP11-1, ZNF622, HES3, RHOXF1, TEX47, MITF, GOLGA6A, DNAJC24, DCDC1, KRT7, TSTD1, SCYGR4, ANKS4B, VWA5B1, TSPAN18, KRTAP25-1, C1QTNF5, RPL34, SUN5, FPR1,
DPP6, VENTX, MED14, RNF40, TRRAP, ADGRG3, APOBEC3G, SARM1, LYRM2, SEC16B, SLC24A4, RGS1, PGAM4, NID2, ZNF615, SPSB1, KRIT1, RTF2, FUT5, PADI6, KRT76, MYBL1, CCDC28B, TOX4, MORN2,
DHX57, TACR1, FGA, THAP10, VN1R2, PLPP6, SLC36A1, CD7, SEPTIN7, ANKRD53, SNTN, DNAJC5B, GP2, TTLL10, FTHL17, OR6C70, ANGPTL3, MYO19, BCL11B, NEURL1, FCRL6, AKAP12, H2BC4, SOX6, PCDHGA5,
PCDHGB5, DTX4, CFAP53, TSPYL5, LDLRAD1, ZMAT4, DPM3, IPO5, SNCAIP, RBM15, KRTAP19-8, ALG10B, PNKD, CPB2, COL21A1, SPPL2C, TXNDC15, ZC2HC1C, DOK1, DNASE1L2, SLC35A5, SLC22A12, ASIC3, RGPD1, BLVRA,
KRABD2, CLASP1, ATG9B, FAM185A, EDEM3, UTS2, HMGCR, RBM43, PODN, BOD1L1, GLO1, ZNF404, CHORDC1, TWNK, ARLN, TNFSF10, DNAI7, DDX56, VLDLR, SLC25A18, LRIG3, ALPP, GK3, USP46, LMLN,
DRC9, CD99, HOXA1, KRTAP19-1, SULT1C4, HSD17B14, TRMT1L, KIFBP, MUTYH, SLC9A7, SLC19A1, ARMS2, FAM90A23, FAM90A7, FAM90A12, FAM90A11, FAM90A24, FAM90A22, CDYL, MYL2, PHF20L1, VPS72, DEFB132, SRMS, CHRM3,
TAS2R16, KRTAP5-11, PVALB, ERC2, TRAK2, SNCG, SDCBP, SEC14L2, ITGB8, CAPZA3, PLCZ1, OR2T35, NOTCH2NLB, RDH13, WDR87, DNAJC30, BUD23, OR4M1, ALDH1L2, FBF1, VAMP4, STH, GNG2, UNC5D, XCR1,
PTPMT1, KCNN4, UGT1A7, COX6C, SEMA3A, KCNH8, GPNMB, CHGA, ZNF674, ZNF454, RCBTB1, SLC10A2, ART3, KCNE1, ASAH2, TTPAL, GALNT18, NPRL2, UBE2Q2, LCP2, RAP1B, DNAJC5, OR2D2, SREBF2, DLC1,
CRB2, STPG3, HSD17B8, CLRN1, AARD, CDK18, PGAP1, OR5B17, MMP7, RAB24, APOD, H2AC11, ARL14EPL, TAS2R7, UBQLNL, PLIN4, OR8A1, RBL1, AOAH, ASDURF, FGFRL1, PGAP6, TMED9, ASPDH, JOSD2,
CWC25, MINK1, SMG7, GTF2F1, RIN1, SLC4A2, PPP1R21, COQ6, DNAH1, SPAG16, LSM6, PCSK1N, CCDC184, ZNF775, CYSLTR2, MORN4, IFT70B, SIK3, DNAAF3, SQLE, TMEM276-ZFTRAF1, PPIE, MPHOSPH9, TOR2A, DLEC1,
PUM1, TMEM95, CLCNKA, ESYT1, ZC3H10, RTP2, RTP1, BRAF, SBF1, GNG3, GLT1D1, CCDC13, CD68, POLD2, CDKN1B, HOXC4, LIM2, DNAH2, SNW1, PPIL6, OVCA2, RETN, CALR3, ATP2B3, HYDIN,
C1QTNF2, TMEM231, FLACC1, OR13C5, MRPS33, NPIPB13, MIA3, PNMA8B, GPR135, TREX1, CCNL2, TCP11X2, NBAS, COL6A2, ZNF140, LDAF1, ZSWIM2, RAB44, RUNDC3A, RTP5, DNAH12, NR2F6, MICALL1, ZDHHC11, DCAF15,
ATAD3A, VWA7, DNAJC28, CCNI, CLDN20, CD83, MINDY4, CEP135, NAA40, ADGRA1, PPP1R17, TOR1AIP1, FAM107B, SPEM1, ZNF730, YTHDF3, GALNS, PLIN5, USP54, PCF11, SSMEM1, DOP1A, TRMT9B, SVEP1, DUSP18,
FAM81A, TRIM42, DLL1, PNLIPRP3, MYG1, ZFHX2, THTPA, SNAPC1, KCNA5, MORN1, METTL5, NUDT22, TMEM123, SPIN3, DHX37, CLPB, CEMP1, GFER, GSG1, CDSN, ODF2L, ZNF793, FAM227A, CBY1, OR7C2,
CCT2, CDY1B, CDY2B, SPAG17, CCDC81, ZNF814, SMPD2, PCDHB11, PYDC1, ARHGEF12, OR4C12, LRP11, EIF4A3, NAT8, HNRNPH2, SOCS4, PNLDC1, GOLGA8O, GOLGA8K, SMARCAD1, CDKL3, SSBP3, PRM2, WASH8P, CHRNA1,
SMKR1, LAPTM4A, ADAM21, SYNJ2BP, SYNJ2BP-COX16, UBXN4, CD1B, FAM184A, KLHL38, FAM161B, DUSP28, HLA-E, PDHX, TGFBR2, FBXW2, PDE6D, JAML, FGF13, SEC11C, PPP2R2B, GSTZ1, POMT2, EHHADH, ADAM20, TNMD,
MMRN2, PLPPR3, TP53, SLC35F6, CENPA, NIPAL4, ALS2, CEP41, TMEM35A, MUC15, SMYD1, CAMKV, SLC16A3, OTOGL, IL18BP, SMPX, CACNA1F, KCNJ5, SORBS3, MRPL47, NDUFB5, DNTT, CYTH4, DUSP13B, COLEC12,
GK, CES4A, DYNLRB2, SSX7, GCC2, MLEC, EVI5, MFSD6, PSME3, RAB7A, FAM170B, MAN1B1, GTF3C1, KATNIP, TYK2, ASTE1, GRB7, GRM5, LMNB2, ERVFRD-1, TMEM169, COX11, STXBP4, MAP3K21, ANKRD2,
TMEM260, YJEFN3, CYB5D1, GPR3, CNBD1, DMXL2, LCE7A, FXYD5, MTFR1L, CERS6, WDR59, PLIN3, VHLL, ITIH2, LRRIQ3, FPGT, FPGT-TNNI3K, KRTAP29-1, ADAM19, C1QTNF12, APOOL, BPNT1, TBC1D3G, DUT-AS1, ANGEL1,
DEFB124, RMDN1, CPNE3, QPCT, ZNF599, LAMC2, KLF9, GTF2E2, NOL12, USP14, MARK2, RAD51, MOK, OR4F6, OR4C15, NGLY1, DNAJC13, SND1, ZNF500, FTMT, CLEC4F, ZNF93, TROAP, NARS1, CLRN2,
SRSF1, CLDN34, TNFAIP1, IFT20, CALCB, E2F3, EMC9, LILRB4, STRIP2, ZNF772, RGS14, TMEM232, ARHGAP30, PDE6C, HSF2BP, DARS1, TOR1AIP2, HSPA1A, HSPA1L, MRGPRX1, ANXA13, ROS1, NDUFA5, CIPC, SPRR5,
USP25, CNFN, FAIM2, HSPA14, CDNF, MSANTD7, XKR5, ARMC10, RFX1, MYOG, GARIN6, NSFL1C, CNN2, PHKB, DPH3, OXNAD1, BRIP1, ARHGAP29, GART, PPY, EXOSC2, THG1L, C1QTNF8, DIAPH2, TBC1D10B,
MYL11, OR9A2, TASOR, ATAD3B, CHURC1, SYCP2L, OR52E8, TBXAS1, MICALL2, HPCAL4, CIB1, MLANA, OR2S2, OMP, ESR2, KCNK2, MON1B, SPNS1, PTGES2, CTAGE1, ARHGEF7, CFAP65, DEGS1, TAS2R9, MEF2D,
STK26, AMN1, DMAP1, DIPK1A, POU2F3, TBP, SSX5, MPC1, PGR, GET1, NAB1, CYP4A22, C1QTNF9, ZNF132, OSCP1, FASLG, ALOX12B, ALKBH5, ZPBP, GMNN, MB, GOLGA6L10, SLC49A4, CD33, LMO3,
WFDC6, GZMH, CSDC2, CFAP97D1, OARD1, CA4, SF3B5, GJD4, FUT6, LCE3A, AADAC, CKAP4, CATSPER2, PLIN1, FCGR2B, HDAC7, SPACA5B, AKTIP, SPICE1, ATP2A1, AAR2, MFSD2B, GDNF, CTAGE15, APOBEC3F,
ACER2, RAB28, TMEM31, PTGFR, KRTAP20-2, NFE2L3, CTAGE9, CTAGE6, POLR2M, VAPA, TMPRSS12, SF3B4, SP8, FDPS, OR3A3, TNR, BTN3A2, MEOX2, ZC3H13, TDRD1, GLOD5, KRT6B, KRT6C, KRT6A, CORO7-PAM16,
ZNF684, KCNK7, CLEC3A, ORC6, GABRB3, PXMP2, TAS2R41, HSPBP1, HSFX4, UHMK1, ELMO2, SCG2, TMEM81, DUSP4, EEF1AKMT3, AGO3, CRISP2, MCRS1, PRPF40B, SPATA7, BARHL2, HTR5A, GUCA1ANB-GUCA1A, LRRN2, CALCR,
ADORA3, ZNF517, SCYGR2, ZNF148, DNTTIP2, SACS, CEACAM19, ANGPTL5, CCL26, AGGF1, EIF3C, BCL2L1, MEF2C, CHCHD4, TMEM43, PSMF1, GSR, CCDC97, ZNF543, PERM1, ACSM4, CPLX2, ZNF23, PHF8, SFTPB,
SUPT20HL2, KRTAP22-2, AKR7L, KRTAP5-1, TAX1BP1, ASH2L, NACA2, POTEF, ZCCHC10, PARK7, ERBB2, TEP1, RFC2, STYXL2, PRPF38B, SYK, SCART1, ZNF479, ANXA6, GALNT2, BMX, LDHB, TMEM186, RAB39B, DRC1,
SIDT1, SLC38A1, YY1AP1, DRAXIN, UBE2C, SLC2A7, LCK, PITX2, BICRAL, CRIPTO3, PGBD4, SCYGR8, PDE11A, MRPS35, COPB1, ETFBKMT, ZNF747, ATP11C, OR10H2, TMED10, CACNA2D4, ACTR1B, RAB11FIP5, ZSCAN23, ADM2,
TULP4, GOLGA2, TTR, ITIH3, DDX20, PALM3, IDH2, DTWD1, FAM227B, XIAP, CYP4F11, NRIP3, KIFC1, ADGRE1, GKN1, CYP3A43, UNC119B, FYCO1, NUP93, XRCC4, CSF1, CACNA1C, P2RY4, SMIM3, JMJD6,
TMED8, HTR3C, TOGARAM1, MOGAT1, PDZD9, NPIPA2, NOP16, SLC22A5, NTNG2, DMRT1, EID1, DIDO1, DNASE1L1, ARL13A, ZPLD1, RSPRY1, PSME3IP1, MICAL3, RNF138, SAMM50, IL7, HTRA1, FDXACB1, SLC22A6, TUBA3D,
UBA5, TMEM220, CBLL1, SLC15A1, MAP3K20, CRCT1, LCE2C, CETP, HS2ST1, SELENOF, GPRASP1, ACACB, OR13C9, DIPK1C, RNF215, NEU3, MPV17L2, ESS2, GIPR, ICAM3, ZNF318, SPANXN4, TNK1, OPN1SW, CUTA,
SSR4, UQCRHL, DNAJC19, COL25A1, FGFR4, NAGLU, SNX10, JAK3, SNX1, CIAO2A, LYVE1, HSFX1, HSBP1L1, PYROXD1, PRKG1, TMED6, ART4, RAB11FIP1, VPS25, POU2AF1, OR52N2, H3C13, DEFB135, RASSF4, FAM217A,
HAPLN2, PNPLA2, DHRS2, H2BC15, TAB3, FAM25G, CTSO, FCGR1A, AMDHD1, SLC22A7, USP17L3, USP17L8, LRRC49, PEX6, CLIP3, MAP2K7, WSB2, NXPE3, MS4A10, MS4A4E, POLR3A, CBLN2, MUS81, TRARG1, H1-3,
TAFA2, TTF2, MCRIP2, KCNRG, SETD6, ROPN1B, SLC35D4, USP50, ALDH3A2, STX3, NUF2, GNRHR, DCBLD1, MRPL9, COQ10B, FSTL5, SPTLC3, ILF3, TRPV2, BTBD1, KCNE2, FAM24B, OR5AC2, IL18, UROD,
HECTD3, AP1M2, ATP13A3, NHS, KCNMB3, CPA2, SLC2A14, ROPN1, CAPN2, EVA1C, ZFP3, ADARB1, IL31, OLFML2A, BRPF3, GOLM2, DEFB107A, FOXS1, SIRPB2, SH2D3C, NPSR1, KCNH7, CCKBR, BIRC7, TPD52L2,
NQO2, KRTAP15-1, EGLN1, MRLN, ADAMDEC1, ZNF729, UTP4, ST18, DNAL1, UBE3D, MPZ, IKBKG, SCFD1, NPM3, BIRC3, OR12D3, ETFRF1, VEPH1, BTG4, CBX7, SGK3, MOGS, CELF1, NDUFS3, MAGEA11,
NEU4, ZFP91, OSMR, QNG1, ALS2CL, ANO7, ZP3, DBR1, OR7A17, DDX4, TMEM218, THOC3, TBL1X, ZNF18, RXRA, LPCAT3, CNTLN, MAPKAPK3, SMIM35, CCL4L2, STON1-GTF2A1L, OR52L1, TRIM61, URB1, PPP2R5D,
CAPN12, GDPD4, KLRB1, SLC38A3, LGALS9C, CA3, VDAC2, CACNG1, THYN1, ACAD8, MNAT1, POLD4, OXTR, CEACAM6, PM20D1, LANCL1, PCOLCE2, MEOX1, SMAP2, TRIM51G, USP43, TAF4B, APOC4, LHFPL3, PPEF1,
JAK2, OTOS, QPCTL, PACSIN2, ARMC12, PCARE, TMEM154, LPXN, NUTM2D, NUTM2B, NUTM2A, CDH19, NEDD8, NEDD8-MDP1, GMPR2, RBFOX1, KRT28, SREK1, SH3BGRL2, FAM229A, PAX4, AGMO, OR8B4, CLINT1, ANGPT1,
MEPE, PTCRA, CXCL9, GOLPH3, COQ8A, ARMCX5-GPRASP2, PARVA, VPS37A, CCL15, SMC3, PIGT, AP5S1, INVS, ERP44, KYAT1, RARRES1, TEX261, CACNA1S, DHODH, KIF22, ZNF263, RAB33B, SLC27A4, SLX4IP, KLHL9,
NLRP3, ATP1A4, ATP5F1D, MYH13, LAMA4, RTKN, SLC2A2, FLRT1, SLCO1B1, LY6S, LSM5, AVL9, TMEM190, PTER, RNF123, DYNC1LI2, A4GNT, VANGL2, THEM5, TMEM208, LGALS7B, KRTAP24-1, SNX3, IFT81, RANBP3,
CXXC1, UNC79, BTBD7, CLN5, TGM6, PRR20G, PEX7, GPR148, SMIM18, OR6B1, OR4D1, JKAMP, L3HYPDH, GAS2L3, RBMY1F, RBMY1E, RBMY1D, MOB2, TMEM116, ADHFE1, SCN4B, CNPPD1, EID2, C2CD2L, ZDHHC11B,
ANKDD1A, SNRNP27, HRNR, NRSN2, THSD4, UTP14C, FAM90A15, FAM90A20, FAM90A5, FAM90A13, FAM90A14, FAM90A3, RNASEK, EPX, KLHL15, COL9A2, PLA2G2E, APLNR, PGK2, FEZF1, ZNF563, TMEM41B, RAI14, OR10K1, DNPEP,
CDA, SEC31B, UGCG, HMGCS2, MT1A, EDN2, OTUD5, NDUFA2, CABS1, ZNF317, GPD1, POLK, ZSCAN5B, MICU3, CAND2, DPEP2, TSC22D3, GNAL, FAF2, TRAPPC5, DCAF8, SLC6A2, SGCA, BAG3, GFRAL,
KLHDC7B, ARTN, GKN2, SPATA31F3, RIN2, TRPC4AP, SS18, DCAF8L1, ITM2B, TMEM242, LNPEP, PFDN4, OGT, CT45A10, NME2, PCDHA4, CPT1A, DAPK1, HAVCR1, MAGEB3, ZNF157, MED28, TENT4B, CDX4, PEDS1,
SRRT, ZNF35, OR4D11, TSPAN14, SUN3, KLHL32, DNASE2B, MADD, RBM19, FNBP1L, CHAMP1, MIER3, UBP1, LMO2, OR10T2, OR1N1, DEFA4, PWP1, CDH6, CCDC89, NIPA1, ALDH3B2, FIGN, FBXO21, IGF2,
RFC5, MMP2, TIMM17B, SAA2, H2AC19, PRSS36, TIGD7, P4HTM, OR52R1, FETUB, KPNB1, TLL2, ZBED6, ZC3H11A, LDHAL6B, ADAM32, TSPO, OR2Z1, MSLN, H1-2, LDHD, COL20A1, CDCP2, RAMP2, CNOT8,
CLSTN1, OR4D10, MTG2, AGR3, SFXN4, PLAAT2, PDK4, CSAG2, EIF3F, GNE, GGNBP2, CT45A8, MROH5, GDF6, C1QL4, ERICH3, SPEG, APH1B, MYCBP2, SPANXA2, LRIG2, PROC, AKAP14, PHF11, TMEM115,
ICAM2, MOSPD2, LACRT, SPANXN1, POU2AF3, PVR, CHEK2, TMCC2, RNF180, SEMA3E, GNPDA1, CEP112, ETS2, PHC2, PLEKHG5, AGPAT4, ZSWIM1, ID2, ZNF584, JMJD8, MARCHF10, SYT5, HS1BP3, ZFAT, KCNJ9,
AP1S1, MAPK10, CADM1, MAP6, CFAP45, CIB4, EFCAB12, ITFG2, TEKT1, LY6G5C, EFHD2, PHTF1, ZNF497, AGAP2, AKAP6, HIC1, ZNF473, WFDC3, DNTTIP1, RASSF7, CSNK1G2, CFAP276, POFUT2, KIF3A, CHRNA4,
HSP90B1, GPA33, FAM221B, RPL35A, ENDOV, CEP295NL, KLHL18, DERL3, MYT1L, HSPH1, PNMA1, TSPAN19, LRRIQ1, KCNK16, THNSL1, UBXN6, RPP38, ERI3, DNAH5, CFAP36, LRRC27, RND2, VAT1, NPHS1, LIN54,
CCDC87, CCS, AHI1, CLXN, PTPN13, RAPGEF4, NHERF1, PRSS2, HTR4, MCM7, AQR, SIX3, MDGA2, NLRP2, SPAAR, DPYSL5, CCDC191, ELMOD2, ZFP90, IRAK1BP1, CXADR, PRSS54, GINS3, DYNC2I2, DXO,
JAKMIP2, CFAP251, GPATCH4, HMG20B, LTV1, SENP1, EAF1, PNMA8A, AP2S1, AAGAB, LRRC70, HIGD1B, ZNF837, RTL6, ACOD1, DCTN3, SHANK3, KDELR2, ABITRAM, DUSP3, STX2, CDKN2D, IFT122, LIPJ, POMZP3,
DUSP11, TUB, SOAT1, APOBEC4, FSIP1, P3H2, ARID1A, XPR1, FTCDNL1, TKTL2, LRRC10B, PHOSPHO2, KLHL23, CFAP210, NPEPL1, ZNF546, FOXJ1, PPIL4, COL6A6, RUFY2, ANGPTL6, SRL, E2F8, TMEM270, QARS1,
NBR1, BRCA1, ABHD1, RNF141, RAB8B, TCP11X1, IZUMO3, CLEC18B, PFDN5, PDIA6, TRIT1, CIMAP1C, EPCIP, SNX25, ZIM2, PEG3, SUPT20H, CCDC198, IFT56, CALML4, CDH23, CACUL1, KNOP1, DHX16, DYNC2H1,
PRKAA1, KIAA1671, TTLL1, CCDC74B, HSPBAP1, ARHGAP9, DPEP2NB, TRUB2, MARVELD2, NKAP, CIMIP4, IL11RA, CIMAP3, ARL2BP, SLC17A6, KIAA2012, TCEAL6, MIB2, ZNRD2, PBX4, DAGLA, KRTAP8-1, UQCRB, SEPHS1, PKIG,
CMKLR2, OR13C2, TRIM5, OR56A3, VCF2, ASCL3, TUBE1, DRC8, HSPA4L, SMIM38, AMZ1, KLF4, TEX51, VPS39, OR6M1, RPF2, KCNK18, NXNL1, OR1Q1, SRFBP1, REEP2, ETF1, SPAG4, GPR18, CIMAP2,
PIK3IP1, CEP162, NEB, DUSP6, PRR29, LCA5, SIX6, LRRC34, LRRIQ4, SH3BGRL, ZNF808, CFAP144, FOXO3B, GRWD1, OR2J1, LY75-CD302, RNF5, CFAP157, AMER2, TSPOAP1, RAB4A, TMED5, GOLGA8R, CPA6, WDR35,
LCLAT1, BRD3OS, ZNF774, SPATA6, PFKFB4, COG7, SIPA1L1, NUP62CL, DNAAF6, RBM18, OR51I2, JAM2, BTBD17, DNAJB4, EIPR1, MAGEH1, CEBPZ, NDUFAF7, CCDC83, GPR132, CAMK1D, ANKRD28, RNF14, TNIP3, PRKAR2B,
DIPK2A, SSBP2, LRIF1, ANKS6, SHISA2, SLX9, TIGD4, OR10K2, HNRNPF, TLR10, LIAT1, TYW2, SLC44A1, MAT2A, ZNF304, CEP131, SLC39A10, HEPHL1, PAQR6, NUP42, MCC, OR6P1, SEZ6L2, FNDC9, ANKFY1,
YIPF3, TBPL1, SF3A1, SGO1, SLC25A38, FMNL3, DNER, TNFAIP6, GH1, CPEB2, QTRT1, TEX2, LONP1, CATSPERD, CCL1, NPIPA5, RALGAPA1, PEX11A, WDR93, TPD52, POLI, TEX26, DYRK2, UBE2Z, NAGS,
ARRDC4, FUNDC1, OR51A2, REG3A, KIAA0319, SLC25A14, ALDH1A1, ZNF664, FAM50B, SHBG, ZNF641, CFAP107, OR11H6, PGA5, PDE1C, ITPR3, UBE2E2, WDR38, CNGB1, TIGIT, CHST14, SHKBP1, KLF8, SMTN, CIROZ,
MT1B, DOC2A, MEX3C, P2RX6, RAB40AL, P2RY10, SUN2, GK2, OR5A2, TSC1, HSD17B4, SRCAP, NECAP1, BCO2, CALML3, ULK4, DEDD, GRAP, KCNIP1, ODAD3, GMPPB, MYOM3, TTC5, SPZ1, TIMM21,
RNF44, FAT2, OTOP2, USH1G, SPMIP11, ATXN2, PLEKHS1, HDAC2, TRMT10A, MTTP, TNNI1, ANKRD42, ARID4A, ARMH4, TWF2, TNRC18, KRT5, DSG3, PSMA6, GADD45A, HINT1, CACNB2, CDKL2, NELL2, DNAL4,
ULBP1, CNKSR3, GCLM, ACAD11, SPMIP3, PSMD1, MYOZ3, MYH11, TRDMT1, SSX4B, MTRFR, C1S, RHEBL1, TGM2, EIF5AL1, FAM184B, ACTRT2, GLI1, CCDC180, HMGA2, TUBG2, OR2T11, FIG4, LMTK1, CHCHD6,
SACK1C, FBXW10, RSPH4A, IFT52, RNF135, MCCC1, ARFGAP3, STRADB, IKBKE, SPMAP2L, GOLGA8T, GOLGA8N, GOLGA8H, GOLGA8J, FAM237A, FCN2, ARFIP1, NBPF4, EPC1, FGD5, LRRC43, TUBB2B, VPS26B, PTBP3, KRTAP19-4,
WDR7, OR2J2, CYP26C1, CRIPT, MXD3, TXNL1, FOXE1, KLF1, ADIRF, KRTAP4-11, ZNF302, SOWAHD, SCGB2B2, MRPL10, LRRC46, TRIP4, PCLAF, DNAH9, EIF4H, SMIM46, PCSK4, REEP6, CENPV, TLE7, TMEM209,
FADS2, MYH3, TSHZ1, SFTPD, DZIP1, KLHDC9, U2AF2, ZDBF2, CYP3A4, TSPY8, TSPY4, TSPY9, TSPYL1, KIR3DL3, E4F1, ARL14, CRLF2, OSBPL2, TOX, TAOK2, NQO1, ENTPD5, BBOF1, OR2AT4, ABTB1,
IPO4, NPFFR1, EML6, SIM1, MRPL54, AIF1L, CST7, HYAL3, NAA80, CENPL, DARS2, SPEF1, DDR1, GPR146, ELP4, IMMP1L, DMAC2, PPP1R3C, IFT57, EMC3, FRA10AC1, RASA2, INSL6, SNX17, EIF2B4,
MXI1, TOB1, MAGEA1, NFE2L2, ATP5MG, CD2, BCAP31, SGTA, SDR42E1, DGUOK, ONECUT1, ZPR1, TPPP3, PPP1R2C, VSIG8, GLCE, CAAP1, LRRC74A, CCDC175, IGHMBP2, MRPL21, MIDEAS, DMWD, CFAP77, CBLL2,
CHPF2, ABCE1, GOLGA6D, GOLGA6B, CBLN3, TOPORS, CCNYL1, NPIPB5, TIGD2, FAM13A, TM9SF2, LMNTD1, SNX5, LY6G6C, UGT2A3, CDK6, DHRS7, COPS2, GALK2, PREX2, KLK5, IL17D, PEMT, WDR90, SON,
ARMC9, TMEM254, SERTM1, SNX19, PRICKLE1, MYH2, TRPV3, PBXIP1, ENTREP1, ZNF711, SLC22A2, CNTN4, ZKSCAN1, NUTM2F, DENND4C, VWA3A, BBS1, CENPS-CORT, SCYGR5, RASGRP1, BET1, STMN4, CYP2J2, DPY19L1, ARHGAP11A,
PITX3, NKD2, VCF1, SFRP4, SLC35F4, KRTAP5-3, DCAF7, FAM161A, KRTAP19-6, DDX3X, CEACAM21, FRMPD3, SULT6B1, TSPAN32, OR2L5, SRXN1, SLC4A1, NIPAL1, DYNLT4, FBXW10B, BANF1, EIF1AD, B9D2, SLC9C2, KLHDC8A,
TRIM64C, DEPDC7, ANKRD44, CITED2, MSTN, CNTN6, FAM153A, NSUN6, ARL5B, ZSWIM4, GAL3ST3, APOC3, CFAP418, PDGFB, RPL30, ZNF165, OR51A4, CYB561A3, EPB41, CLRN3, FBXL13, HOXB5, GHRL, AKR1B10, ANKRD55,
YBX1, NLRP6, MAP2K5-DT, SPAG6, ANO3, ALDH6A1, WDTC1, LGALS13, LGALS16, DDB1, CABP2, PRDM11, MRC1, ADAM8, MCHR2, N4BP3, NUTF2, MICA, CDK2, MAP9, ERCC4, TMEM108, RNF103-CHMP3, CAPN6, LTK,
ANKRD36, SPMIP8, WDR17, ZKSCAN4, HCLS1, C4B, C4A, TICRR, SLC2A13, RCN1, H2AJ, REV3L, SRPK2, NIT2, NEK10, GSTA3, RASGEF1B, UBE2B, GMFB, NT5DC3, TENM1, MAB21L3, QRICH2, FREM2, RAB40B,
PRKCD, ABHD4, ZFY, ZRANB1, TUG1, MORC2, SPRR2E, PRAMEF1, GEMIN8, SLC4A3, FAAH2, NCAPG2, TMEM134, LARP4B, SPNS2, USP11, EVA1A, UTP6, WDR5B, TBX10, PLEKHA2, PRSS48, OR8G3, TENM2, PCDHA3,
SST, CCDC148, PKP4, CALHM2, ERVV-1, ALKBH4, LRWD1, KRTAP4-8, LMBRD1, RPL22L1, GPR39, RNF6, CASP1, GOLPH3L, CDC50A, CD300LD, PTPN1, SACK1D, PRSS56, NFKBIB, IL36G, SAT2, FBXO22, HOXD12, ASS1,
OR5AU1, LACTBL1, FGD3, UBE2D4, URGCP, TRPV1, ZNF530, NEK3, TNP1, RRP1B, LRP3, RB1CC1, AP2A2, KRT80, TFIP11, EPCAM, ADPRM, POTEB3, SENP5, CATSPERG, UBE4A, CBX6, EIF4G3, PPP1R2, CFAP298,
CFAP298-TCP10L, NEURL4, LCE1B, USP19, MUL1, SLC60A1, PAICS, TGM4, ATG12, OR2T27, POLR2J3, THRAP3, CYP7A1, COG4, RPS6KA4, JUND, CBLIF, LGALS12, LRP12, AXIN2, ARF3, ASIC5, CIMIP2B, PLS3, LHFPL5,
DNAH7, GPHB5, S1PR5, CSMD3, AARS2, PLCG1, CDC7, TPCN1, DRC10, LRRC1, SART3, TMEM184C, RFX7, QSOX2, VPS35, ELMOD3, RETSAT, RFX3, A2ML1, NDUFV1, DAW1, TMEM151A, NCOA6, CIITA, DSCAM,
COASY, EMILIN2, PNRC2, HUWE1, IFI6, EYA1, CLCA2, RPS6KC1, BORA, MZT1, SKIC8, NEIL2, NLRC3, OXGR1, MRPL30, WHR1, CHMP4B, SYT15, RPS4X, PCYOX1, LRRC39, PDE4C, AGA-DT, LVRN, DNAAF10,
IFNAR1, ARPC1B, DR1, MBLAC2, SYTL1, ZNF391, FPR3, TAS2R20, IAH1, WDR27, DGKH, TPSD1, FRS2, COL15A1, TMEM18, HLA-DRA, SLC60A2, GRID2, IL12B, TCHH, PRNP, DMRTB1, PLSCR5, SWT1, PYGO2,
PARD6A, ABHD17C, NDUFS4, HSPA1B, RGS4, DES, ZNF607, ESYT2, RAB5B, OR2L2, GPR160, ADAD2, ITGA7, MYO6, SCN4A, COLQ, CNOT1, BOD1, TRIM16, FADD, P2RY12, DCBLD2, N4BP1, GNG11, IQCB1,
PANX2, TEKT3, MAGED1, CD5, FCGR2C, MANBA, CELA2A, CNGB3, ECI1, LHPP, ZBTB40, SHF, HAUS5, OR6X1, FOXRED1, SRPRA, CACNA1E, YWHAB, GOLGA6L9, GOLGA6L4, ARPIN-AP3S2, MYOCOS, POLR2I, MCCC2, SLC38A8,
CHST3, RRP36, ZMAT1, LIPT1, TSGA10, MTARC2, FAM187A, DKK2, CD40LG, CD163L1, ZFAND4, KCNT2, TENT5B, OR4K3, LHX9, RPLP1, KCP, VPS51, CATSPERH, PKD1L3, ASB9, GORASP2, HSFX3, ENTHD1, ERCC6L2,
SUMO4, USP27X, SDF2L1, SPACA7, PAQR4, SPRR2F, NIPSNAP3B, SLU7, CDY2A, PTTG1, DDI2, LRRC66, IP6K1, COTL1, PGAM2, PSMB6, SFTPA2, GRID1, ALOX5, TNS4, CCDC80, UNC5A, COX4I1, PTPRB, MEIG1,
DPPA5, ZBTB41, BIN2, MBD4, CLCF1, RTN4, ARHGEF17, ASB15, PBK, HOXC5, HEPH, DAZAP2, KLHL34, SINHCAF, FZR1, TNFSF18, OLFM2, SUCLG1, LENG1, HIGD2A, NNT, FASTKD3, CYP2F1, WASL-DT, P2RX1,
LPAR4, VMA22, IL33, LIPG, NME7, BLZF1, DMBT1, CPM, FAM234B, ZFP36, RABIF, MDFI, NUDT14, TRAT1, CMA1, ACD, TRIM29, CCDC196, ANKRD33, SSX2B, GABRA6, LHX1, LRGUK, TMC3, IARS2,
SDHB, TXNDC12, SLC36A3, HS3ST3A1, BTG2, NUP98, MRPL19, H2AC25, H2BC26, PSTPIP1, ALPK3, NPIPB3, NPIPB4, PBOV1, GTF2B, PF4V1, TOMT, CLIC2, EPOP, OR4A16, PTPRA, TSC2, NTHL1, H3-4, OR10S1,
CECR2, OR10A5, TNIP1, SYT13, TASP1, KRTAP23-1, PDE1A, LEPROT, TSPAN7, TRIM44, CCDC50, TRIM51, RHOV, PBX1, CSNK1A1L, PPP1R27, MLIP, SPINK14, SOWAHC, RIPK1, CFAP44, SLC17A9, FGL1, RLN1, RPS18
